telethonin binding
Sus scrofa, Gene Ontology annotations

Binding to telethonin, a protein found in the Z disc of striated muscle and which is a substrate of the titin kinase.

Identifier: GO:0031433
Parent terms: is a cytoskeletal protein binding
Aspect: molecular function
Evidence codes: IEA electronic annotation

Genes annotated directly (3):
- BMP10 (bone morphogenetic protein 10): enables, IEA
- CSRP3 (cysteine and glycine rich protein 3): enables, IEA
- KCNE1 (potassium voltage-gated channel subfamily E regulatory subunit 1): enables, IEA
